Organism: Gallus gallus
Source: Gene Ontology annotations
Aspect: biological process
Evidence codes: IEA electronic annotation

Genes annotated directly (3):
- CYP24A1 (cytochrome P450 family 24 subfamily A member 1): involved in, IEA
- CYP27A1 (cytochrome P450 family 27 subfamily A member 1): involved in, IEA
- CYP2R1 (cytochrome P450 family 2 subfamily R member 1): involved in, IEA

GO term: vitamin D3 biosynthetic process
The chemical reactions and pathways resulting in the formation of vitamin D3.
Identifier: GO:1901755
Synonyms: calciol anabolism; calciol biosynthesis; calciol biosynthetic process; calciol formation; calciol synthesis; cholecalciferol biosynthesis
Parent terms: is a vitamin D biosynthetic process; is a polyol biosynthetic process
